Organism: Homo sapiens
Source: miEAA, miRPathDB GO Biological process mature

microRNAs (30):
hsa-miR-4700-5p hsa-miR-148a-3p hsa-miR-30c-5p hsa-miR-138-5p hsa-miR-363-3p hsa-miR-582-5p hsa-miR-101-3p hsa-miR-200c-3p hsa-miR-200a-3p hsa-miR-29b-3p hsa-miR-133b hsa-miR-125a-5p hsa-miR-140-5p hsa-miR-199a-5p hsa-miR-155-5p hsa-miR-34a-5p hsa-miR-429 hsa-miR-223-3p hsa-miR-203a-3p hsa-miR-885-5p hsa-miR-150-3p hsa-miR-200b-3p hsa-miR-133a-3p hsa-miR-125b-1-3p hsa-miR-9-5p
hsa-miR-107 hsa-miR-214-3p hsa-miR-221-3p hsa-miR-193a-3p hsa-miR-181a-5p

microRNA set: positive regulation of neuron apoptotic process
